Organism: Homo sapiens
Source: ChEA3 tissue library, hematopoietic
Content: genes co-expressed with the factor in samples of this tissue

Co-expressed genes (300):
CHCHD3P2, MTCO3P41, RP11-284L19.1, MIOXP1, CTA-444M12.3, MTCO1P56, RP11-715G15.2, RP11-529A4.5, AC068135.1, XX-FW81066F1.2, GOLGA2P1, AC098592.7, RP11-22C11.1, RP11-240G22.1, PRDX4P1, OR5H14, MTCO3P45, RP11-577N1.2, CCDC34P1, RP11-351E7.2, PPARGC1A, RP11-227H4.1, TBX22, NMBR, SPDYE5,
GPR19, SLC19A3, RP11-195C7.3, RP11-124L9.1, RP11-407A16.8, IFIT6P, CTD-2355J17.2, TUBB4BP6, SSTR4, RP11-30K9.7, CTD-2014N11.2, NUDT4, XXBAC-BPG13B8.11, TMEM207, TOGARAM1, OR4C2P, SATL1, AP000889.2, GS1-54N10.1, EVI5, ACTL9, OR10J8P, MVP, MRPS16P1, CYS1,
HNRNPA1P24, USP44, TRIM60P11Y, STEEP1, SLC9A6, NEBL, RP11-415D17.1, NLRP13, EOLA1, ADAMTSL1, PLD5, TRDN, KRTAP16-1, SNX18P24, RP11-438N5.4, SPDYE16, RP3-508D13.1, HS3ST1, PRAP1, EVPL, MMD2, RP11-492I2.1, TRAV39, RP11-241F15.9, CHST9,
CTD-2272G21.2, TSHZ2, IL21, PRELID3BP8, FAM110D, CNN2P3, TRMU, SUMF1, GTF2IP13, ASB10, SPATA31D2P, TMEFF1, AC079355.1, CSMD2, RP11-368M16.5, EYA4, RP11-953B20.2, CP, OR10J3, FAM90A9, AC098826.5, CCDC28A-AS1, KANK3, MYRFL, DAAM2,
BTG4, HPRT1P3, RP11-434D2.9, AC015922.5, ZNF571, DAW1, AC008072.1, LDHC, TPH2, PKNOX1, SLC46A1, RP5-1000K24.2, ERICH5, SYNPR, DYNLT3P1, SLC25A36P1, SERPINA10, TLR7, PIN1, RPL29P28, TANC2, RP5-1063M23.3, RP11-700P18.2, RPS6KL1, SRRM4,
NR1I3, AC013269.5, RP11-467N20.11, ZNF90P2, RP11-124D2.1, RP11-12D5.4, RP11-775A1.2, RP11-350E12.6, AJ239321.3, FAM90A8, TBC1D3P6, ZNF471, UBQLN4P2, CFAP299, CTD-2613O8.1, GPR42, UNC93B8, RP11-83M16.4, AC016831.3, RP11-601H16.1, IQCF5, RPSAP68, ANKRD60, RP4-631H13.5, IFITM5,
CTD-2008P7.5, RP11-50O21.1, COMMD4, OR52E8, CYP2C9, OR5A1, ZNF92P2, RP11-726G23.6, AC023908.1, RP11-96K14.1, RP11-60E8.2, TLE6, RP11-6F2.3, CA5AP1, OR5G4P, TNFRSF19, CTD-2535L24.2, PDZRN3, KIFC3, TMEM79, RP11-626K17.2, RP11-60C6.8, UNC80, HDAC1P2, HNF4G,
IGHV1-45, RP11-382M14.1, ERVFRD-1, CYP4F32P, SPAST, FDPSP5, ADGRF2P, KIAA0825, RNF111, RAB11FIP4, RP11-844P9.4, BKGD, OR52J3, SLC25A36, CMC2, CTD-2014B16.1, GDA, PIDD1, RCBTB2P1, RP11-730A19.5, RP11-305A4.5, RP11-551L14.4, TAB3, REREP1Y, COL25A1,
PRAMEF11, GLDCP1, UGGT2, BCL7C, TMEM178B, SCN10A, FFAR3, LTO1, ZNG1B, GRHL2, KATNBL1, PRLHR, GLCE, GTF2IP12, GPN3P1, GPR176, ZNF585A, RP11-221H10.2, DCP1A, GIN1, RDM1, ABO, FRMD4A, CYB5R4, SMOC2,
TMEM167B, ZNF971P, RPAP2, LILRB5, NELL1, AK6, HPSE2, RP11-454L9.2, CLCN3P1, VPS26AP1, RGPD4, SCD5, AL023806.1, SLCO1A2, RP11-507D14.4, DMD, ZNF273, MUC21, GRM8, NPY4R, SRARP, VN1R104P, RP11-757C15.4, MYORG, RAP1BP3,
MRPS18CP6, ZNF486, RP11-170L3.5, ZNF786, OR2V1, HPCAL1, SH3TC2, SLC47A1P1, SUB1P2, FGF1, PDCL3P7, CFAP92, RP4-803A2.2, RP11-229P13.27, PRELID3BP3, ZNF43, ZNF416, GPRIN2, SLC25A30, NEGR1, EXOSC3, SLC29A4P1, KYNU, NEB, MOCS3,
ISCA2, GARIN1B, RP11-402K9.1, PTPN3, C21orf58, SYNE4, ABAT, CMSS1, CHN2, ZNF98, RP11-497H16.8, HSPE1P12, ELP2, OR5H3P, SOST, ELK1P1, GHC-1077H7.2, AC144838.3, KRTAP15-1, SLCO5A1, AC011998.2, AC006335.11, RP1-37N7.6, AC005178.1, RP11-541H12.1

Transcription factor: FOXN1 (forkhead box N1)
